Set: tissue morphogenesis
Species: Homo sapiens
Database: Harmonizome dataset GO Biological Process Annotations 2015
Description: The process in which the anatomical structures of a tissue are generated and organized. (Gene Ontology, GO_0048729)
Link: http://amigo.geneontology.org/amigo/term/GO:0048729
Set type: biological process

Genes (369):
ALDH1A2, WNT4, CTNNB1, PDX1, PKD2, KRAS, DDR1, SETDB2, STIL, TFAP2C, TCAP, NOTCH1, ANKRD1, SOSTDC1, HAND1, KLK14, RYR2, FOXC1, SETD2, ESR1, RASIP1, SIX3, PHB2, HOXA11, TIMELESS,
HAND2, RSPO2, IHH, SRF, HEYL, HEY1, FGFR1, FOXD1, TNNI1, EGFR, GCNT4, SMO, SLC12A2, GATAD2A, EGLN1, FREM2, TCF7L1, NECTIN3, RET, CXCR4, LUZP1, HES5, NCOA3, HOXB4, CTSH,
HOXD11, GCM1, SCRIB, GRSF1, SOX11, JAG2, PCDH8, NFATC3, PKP2, NR3C1, NOTCH4, CXCL12, IL10, PXN, PDGFB, HRAS, MYCN, GNA13, GDF2, WT1, ENG, PROM1, KRT16, WNT1, FOXN4,
STAT5A, ACTC1, WNT7B, FGFR3, NDRG4, MEF2C, FOXH1, GATA4, GATA3, SFRP2, FRZB, HOXA5, PRKX, GDF7, CELSR1, SOX9, SOX8, DCHS1, TBX1, FRS2, SRC, FGFR2, NODAL, XIRP2, SMAD4,
GDNF, ACVR1, ILK, B4GALT1, TGFB1, ARL13B, NCKAP1, FZD5, CCL11, PLOD3, HOXB2, TGFB1I1, SERPINB5, DLG5, MED1, EPHA2, HEY2, NRG1, EGF, SFRP5, IGF1, CITED1, PHACTR4, KDF1, TP63,
LIN7C, NRP1, TBX4, CA2, MAN2A1, PRKD2, MYH6, NPNT, ETV4, FRAS1, CCDC40, POU4F1, CA9, PITX2, PAK1, ESR2, RARG, BTRC, PTCH1, MYL3, FOXA2, RXRA, VEGFA, FOXC2, SEMA5A,
DICER1, LHX1, BBS7, ISL1, CTNNBIP1, TNNC1, AGT, TACSTD2, ARHGAP12, BBS4, SNAI2, TNC, YAP1, DVL1, CCM2L, EPB41L5, FOXF1, MYF5, NTN1, FGF7, TRIM28, ACVRL1, KLF4, HHIP, MESP1,
STK4, NOTCH2, CXCR2, AHI1, CRYGS, LRP5, NPHP3, COL11A1, ARTN, MYL2, GCNT1, ALDH1A3, TTN, NOG, ZFPM1, HES1, HEG1, SUFU, SMAD2, PSPN, GPC3, BCL2, VEGFC, HHEX, NRAS,
DVL2, CYP7B1, MET, FEM1B, BMP2, GREM1, FZD1, MMP14, SOCS3, KDR, PALS1, WNT3A, RPE65, BMP4, MYBPC3, COL4A1, ADAMTS16, LY6E, FOXL1, GRB2, LGR4, TPM1, SEMA3E, VANGL2, SMAD7,
IFT172, TNNI3, HOXA13, GLI3, CHUK, TGM2, MSX2, TBX20, BMP7, WNK4, FGF2, LEF1, LAMA1, PTK7, CFL1, MKKS, TBXT, ZIC3, HOXD13, FGF8, PLXND1, DLL1, GLI2, IL6, SEMA3A,
MTSS1, BMP10, NRARP, BBS5, FKBP1A, DLL4, RSPO3, WNT9B, NKX2-1, PML, MIB1, MEGF8, DNAAF1, RBPJ, CLIC4, KDM2B, SMARCA4, RDH10, GBX2, HNF1B, KRT6A, WNT11, GJA1, JAG1, RBM15,
TBX18, NKX3-1, IFT57, SEMA3C, SHOX2, CSK, SOX2, NKX2-5, PTCD2, PBX1, SLIT2, WNT10A, FZD2, CSF1R, NFATC4, CD44, DAG1, TGFBR3, FOXA1, CSF1, PAX8, HIF1A, OSR1, SFRP1, MYF6,
VDR, TBX5, IGF1R, OVOL2, ADM, TBX2, DLG1, DNAAF19, PGR, CCM2, PKD1, HOXB13, SOX17, MICAL2, MYLK, CSNK2B, PSEN1, MKS1, VCL, MATK, PAX7, SIX1, FGF10, LRP6, LBX1,
DSP, WNT2, TFAP2A, MATN1, MYH7, KLHL3, CTSZ, TGFBR2, CCDC39, COL3A1, TWIST1, FLT1, MYLK2, GZF1, SMAD3, MSX1, SHH, TEAD2, EYA1, FAT4, WNT5A, SOX18, MYC, PGF, PLXNA1,
PROX1, TBX3, WNT6, IFT52, GCNT3, SALL1, EDN1, SNAI1, PAX2, C2CD3, ZFPM2, TNNT2, PPP1CA, CECR2, SPINT1, AREG, LAMA5, TCF21, EDNRA
